Organism: Homo sapiens
Source: DisGeNET, all sources
Class: Disease or Syndrome

Score 0.1 to 0.3 (191):
VDR, KLK4, MMP13, MPPED2, CA2, RUNX2, CTNND1, GJA1, KRT6A, KRT6B, TGFB1, ABCG2, LYZL2, ABL1, ADCY3, AGA, AKT1, ALK, ALPL, ARVCF, ATP2B3, ATP6V1A, ATP6V1E1, ATR, CA12,
CAV1, CDH1, CDH3, CDH9, CDH11, CDKN3, ERCC8, CLCN7, CCR6, COL3A1, COL7A1, COL17A1, COMT, CCN2, CTSK, DKC1, ELANE, ELN, EP300, ERCC2, ERCC3, ERCC6, FGF3, FGF10, FGFR3,
FGFR2, GALNS, GJB2, GLB1, GNAS, GP1BB, GTF2E2, GTF2I, HLA-DRB1, HNRNPK, HOXB3, IRF5, ITGB4, ITPKB, KCNJ3, KRT14, KRT16, KRT17, LAMA3, LAMB3, LAMC2, LIMK1, MMP1, MT-CO1, MT-CO2,
MT-CO3, MT-ND1, MT-ND4, MT-ND5, MT-ND6, MT-TF, MT-TH, MT-TL1, MT-TQ, MT-TS1, MT-TS2, MT-TW, MYO7A, NEDD9, NEO1, OCRL, OPA1, P2RY2, PARN, PAX1, PBX3, PEPD, PLEC, PPP1CB, PTCH1,
PTEN, NECTIN1, RFC2, RPS6KA2, RREB1, SFRP4, SRP54, TBX1, TBCE, TERC, TERT, TRPS1, HIRA, UFD1, USH2A, CLIP2, RNF113A, SHOC2, PLA2G6, OFD1, AP3B1, TNFSF11, TP63, PTCH2, PROM1,
MTMR3, BAZ1B, CRLF1, ADAMTS3, NPEPPS, GTF2IRD1, SEC24C, STAG1, TCIRG1, SEC23A, GJB6, MAPRE2, AAK1, ATP6V0A2, TMEM59L, WHRN, TINF2, CNNM4, TBL2, PCA3, IFT52, SBDS, MBTPS2, RHCG, SUFU,
RTEL1, SIRAL2, RBM28, WRAP53, NOP10, FERMT1, NHP2, ALLC, COG6, FAM111A, PERP, IFIH1, THOC6, EFL1, USB1, PDZD7, TRIM46, CTC1, WNT10A, ADGRV1, COX4I2, UBE3B, SLC24A4, TMEM219, DNAJC21,
MPLKIP, ZNF98, VPS13B, PRUNE2, TRPV3, SGMS2, JMJD1C, ATXN7L1, SYT14, MAMSTR, LINC00511, HOXB-AS3, GTF2H5, PITX1-AS1, LINC02224, LINC02814

Score below 0.1, mostly text-mined (139):
- DEFB1 (defensin beta 1)
- ENAM (enamelin)
- SQSTM1 (sequestosome 1)
- LRWD1 (leucine rich repeats and WD repeat domain containing 1)
- LTF (lactotransferrin)
- TNF (tumor necrosis factor)
- TAS1R2 (taste 1 receptor member 2)
- CA6 (carbonic anhydrase 6)
- MBL2 (mannose binding lectin 2)
- MMP20 (matrix metallopeptidase 20)
- C4BPA (complement component 4 binding protein alpha)
- MMP2 (matrix metallopeptidase 2)
- AMELX (amelogenin X-linked)
- AQP5 (aquaporin 5)
- BMP2 (bone morphogenetic protein 2)
- CYLD (CYLD lysine 63 deubiquitinase)
- ACE (angiotensin I converting enzyme)
- DLX3 (distal-less homeobox 3)
- DSPP (dentin sialophosphoprotein)
- ESRRB (estrogen related receptor beta)
- IL1B (interleukin 1 beta)
- IL10 (interleukin 10)
- LPO (lactoperoxidase)
- MUC7 (mucin 7, secreted)
- NHS (NHS actin remodeling regulator)
- PRH1 (proline rich protein HaeIII subfamily 1)
- TAS2R38 (taste 2 receptor member 38)
- SLC2A2 (solute carrier family 2 member 2)
- TIMP2 (TIMP metallopeptidase inhibitor 2)
- TUFT1 (tuftelin 1)
- KRT75 (keratin 75)
- SLC25A32 (solute carrier family 25 member 32)
- MUC5B (mucin 5B, oligomeric mucus/gel-forming)
- ACTN2 (actinin alpha 2)
- ADM (adrenomedullin)
- AGRP (agouti related neuropeptide)
- AMBN (ameloblastin)
- BDNF (brain derived neurotrophic factor)
- BMP4 (bone morphogenetic protein 4)
- BMP7 (bone morphogenetic protein 7)
- BTF3 (basic transcription factor 3)
- CACNA1E (calcium voltage-gated channel subunit alpha1 E)
- SLC25A20 (solute carrier family 25 member 20)
- CALCR (calcitonin receptor)
- CALML3 (calmodulin like 3)
- CALR (calreticulin)
- CAMP (cathelicidin antimicrobial peptide)
- CAST (calpastatin)
- CD5L (CD5 molecule like)
- CD14 (CD14 molecule)
- CD69 (CD69 molecule)
- CD79A (CD79a molecule)
- CRP (C-reactive protein)
- CSE1L (chromosome segregation 1 like)
- CTNNB1 (catenin beta 1)
- DMP1 (dentin matrix acidic phosphoprotein 1)
- DNMT1 (DNA methyltransferase 1)
- ESR1 (estrogen receptor 1)
- F8 (coagulation factor VIII)
- FCN2 (ficolin 2)
- FOXO3 (forkhead box O3)
- GALK2 (galactokinase 2)
- GFAP (glial fibrillary acidic protein)
- GH1 (growth hormone 1)
- GHR (growth hormone receptor)
- GLUL (glutamate-ammonia ligase)
- GRM1 (glutamate metabotropic receptor 1)
- GSS (glutathione synthetase)
- IDUA (alpha-L-iduronidase)
- IK (IK cytokine)
- IL1RN (interleukin 1 receptor antagonist)
- IL4 (interleukin 4)
- IL6 (interleukin 6)
- CXCL8 (C-X-C motif chemokine ligand 8)
- CXCR1 (C-X-C motif chemokine receptor 1)
- CXCR2 (C-X-C motif chemokine receptor 2)
- INHBA (inhibin subunit beta A)
- CXCL10 (C-X-C motif chemokine ligand 10)
- IRF6 (interferon regulatory factor 6)
- ITGAL (integrin subunit alpha L)
- KPNA4 (karyopherin subunit alpha 4)
- LUM (lumican)
- MMP3 (matrix metallopeptidase 3)
- MMP8 (matrix metallopeptidase 8)
- MMP9 (matrix metallopeptidase 9)
- MSN (moesin)
- MTM1 (myotubularin 1)
- POLA1 (DNA polymerase alpha 1, catalytic subunit)
- PIGA (phosphatidylinositol glycan anchor biosynthesis class A)
- SERPINF2 (serpin family F member 2)
- PRB3 (proline rich protein BstNI subfamily 3)
- SRGN (serglycin)
- PRH2 (proline rich protein HaeIII subfamily 2)
- S100A1 (S100 calcium binding protein A1)
- S100B (S100 calcium binding protein B)
- SLC2A4 (solute carrier family 2 member 4)
- SLC6A8 (solute carrier family 6 member 8)
- SPP1 (secreted phosphoprotein 1)
- TAC1 (tachykinin precursor 1)
- TXN (thioredoxin)
- CSRP3 (cysteine and glycine rich protein 3)
- DYRK3 (dual specificity tyrosine phosphorylation regulated kinase 3)
- CDC14A (cell division cycle 14A)
- ARTN (artemin)
- IL32 (interleukin 32)
- BCAR1 (BCAR1 scaffold protein, Cas family member)
- PDZK1IP1 (PDZK1 interacting protein 1)
- EFS (embryonal Fyn-associated substrate)
- SRSF10 (serine and arginine rich splicing factor 10)
- PPRC1 (PPARG related coactivator 1)
- COTL1 (coactosin like F-actin binding protein 1)
- TFIP11 (tuftelin interacting protein 11)
- NOCT (nocturnin)
- PART1 (prostate androgen-regulated transcript 1)
- C5AR2 (complement C5a receptor 2)
- TRAV4 (T cell receptor alpha variable 4)
- PLEKHO1 (pleckstrin homology domain containing O1)
- BPIFA1 (BPI fold containing family A member 1)
- BCOR (BCL6 corepressor)
- DEFB103B (defensin beta 103B)
- CCL28 (C-C motif chemokine ligand 28)
- CELF4 (CUGBP Elav-like family member 4)
- CREBZF (CREB/ATF bZIP transcription factor)
- BCORL1 (BCL6 corepressor like 1)
- PIF1 (PIF1 5'-to-3' DNA helicase)
- TAS1R3 (taste 1 receptor member 3)
- DCD (dermcidin)
- ADHFE1 (alcohol dehydrogenase iron containing 1)
- TMTC3 (transmembrane O-mannosyltransferase targeting cadherins 3)
- MUC19 (mucin 19, oligomeric (gene/pseudogene))
- KRT6C (keratin 6C)
- GNAT3 (G protein subunit alpha transducin 3)
- SMIM10L2A (small integral membrane protein 10 like 2A)
- DEFB103A (defensin beta 103A)
- HNP1 (Hypertensive nephropathy)
- SMIM10L2B (small integral membrane protein 10 like 2B)
- TMX2-CTNND1 (TMX2-CTNND1 readthrough (NMD candidate))
- LOC102723407 (immunoglobulin heavy variable 4-38-2-like)
- LOC102724971 (putative V-set and immunoglobulin domain-containing-like protein IGHV4OR15-8)

Disease: Dental caries
UMLS: C0011334
